# positive regulation of lysosomal protein catabolic process (GO:1905167)

Organism: Homo sapiens
Source: miEAA, GO Annotations indirect mature

microRNAs (180):
hsa-let-7a-3p, hsa-let-7b-3p, hsa-let-7b-5p, hsa-let-7f-1-3p, hsa-let-7f-2-3p, hsa-miR-1-3p, hsa-miR-106a-5p, hsa-miR-106b-5p, hsa-miR-1185-1-3p, hsa-miR-1185-2-3p, hsa-miR-1228-3p, hsa-miR-1229-5p, hsa-miR-124-3p, hsa-miR-1247-3p, hsa-miR-1277-5p, hsa-miR-128-3p, hsa-miR-1283, hsa-miR-1284, hsa-miR-1304-3p, hsa-miR-1307-3p, hsa-miR-130a-3p, hsa-miR-130b-3p, hsa-miR-132-3p, hsa-miR-140-5p, hsa-miR-141-5p,
hsa-miR-1468-3p, hsa-miR-146a-5p, hsa-miR-148a-3p, hsa-miR-148b-3p, hsa-miR-149-5p, hsa-miR-152-3p, hsa-miR-17-5p, hsa-miR-181a-5p, hsa-miR-181b-5p, hsa-miR-181c-5p, hsa-miR-181d-5p, hsa-miR-187-5p, hsa-miR-190a-3p, hsa-miR-196a-5p, hsa-miR-197-5p, hsa-miR-1972, hsa-miR-199a-5p, hsa-miR-19a-3p, hsa-miR-19b-3p, hsa-miR-203b-3p, hsa-miR-205-3p, hsa-miR-205-5p, hsa-miR-20a-5p, hsa-miR-20b-5p, hsa-miR-212-3p,
hsa-miR-216a-3p, hsa-miR-223-5p, hsa-miR-2276-3p, hsa-miR-2277-3p, hsa-miR-2392, hsa-miR-26b-3p, hsa-miR-27a-3p, hsa-miR-27b-3p, hsa-miR-299-5p, hsa-miR-300, hsa-miR-301a-3p, hsa-miR-301b-3p, hsa-miR-30a-5p, hsa-miR-30b-5p, hsa-miR-30c-5p, hsa-miR-30d-5p, hsa-miR-30e-5p, hsa-miR-3121-3p, hsa-miR-3132, hsa-miR-3133, hsa-miR-3155a, hsa-miR-3155b, hsa-miR-335-5p, hsa-miR-338-5p, hsa-miR-345-3p,
hsa-miR-3605-5p, hsa-miR-3613-3p, hsa-miR-3617-5p, hsa-miR-3666, hsa-miR-3681-3p, hsa-miR-377-3p, hsa-miR-381-3p, hsa-miR-3913-3p, hsa-miR-3942-3p, hsa-miR-410-3p, hsa-miR-412-3p, hsa-miR-4251, hsa-miR-4262, hsa-miR-4284, hsa-miR-4286, hsa-miR-4295, hsa-miR-4301, hsa-miR-4428, hsa-miR-4442, hsa-miR-449b-3p, hsa-miR-450b-5p, hsa-miR-4539, hsa-miR-454-3p, hsa-miR-4638-5p, hsa-miR-4666a-3p,
hsa-miR-4668-3p, hsa-miR-4681, hsa-miR-4691-3p, hsa-miR-4708-3p, hsa-miR-4709-5p, hsa-miR-4717-5p, hsa-miR-4786-5p, hsa-miR-4795-5p, hsa-miR-4803, hsa-miR-484, hsa-miR-495-3p, hsa-miR-5011-5p, hsa-miR-506-5p, hsa-miR-5094, hsa-miR-511-3p, hsa-miR-518a-5p, hsa-miR-519a-3p, hsa-miR-519b-3p, hsa-miR-519c-3p, hsa-miR-519d-3p, hsa-miR-520d-5p, hsa-miR-520g-3p, hsa-miR-520h, hsa-miR-524-5p, hsa-miR-526b-3p,
hsa-miR-527, hsa-miR-539-5p, hsa-miR-545-3p, hsa-miR-548ac, hsa-miR-548aj-5p, hsa-miR-548as-3p, hsa-miR-548aw, hsa-miR-548b-3p, hsa-miR-548bb-3p, hsa-miR-548c-3p, hsa-miR-548d-3p, hsa-miR-548f-5p, hsa-miR-548g-5p, hsa-miR-548h-3p, hsa-miR-548x-5p, hsa-miR-548z, hsa-miR-5688, hsa-miR-593-3p, hsa-miR-605-5p, hsa-miR-6083, hsa-miR-641, hsa-miR-6511b-5p, hsa-miR-6716-5p, hsa-miR-6732-3p, hsa-miR-6741-3p,
hsa-miR-6741-5p, hsa-miR-6742-3p, hsa-miR-6746-5p, hsa-miR-6754-3p, hsa-miR-6765-3p, hsa-miR-6768-5p, hsa-miR-6771-5p, hsa-miR-6776-5p, hsa-miR-6782-5p, hsa-miR-6811-5p, hsa-miR-6818-3p, hsa-miR-6837-3p, hsa-miR-6845-3p, hsa-miR-6867-5p, hsa-miR-6890-3p, hsa-miR-6894-5p, hsa-miR-6895-3p, hsa-miR-7-1-3p, hsa-miR-7-2-3p, hsa-miR-7106-5p, hsa-miR-744-5p, hsa-miR-7704, hsa-miR-7851-3p, hsa-miR-802, hsa-miR-8053,
hsa-miR-9-5p, hsa-miR-92a-3p, hsa-miR-92b-3p, hsa-miR-93-5p, hsa-miR-98-3p
